GMP kinase activity
Sus scrofa, Gene Ontology annotations

Catalysis of the reaction: ATP + GMP = ADP + GDP.

Identifier: GO:0004385
Parent terms: is a nucleoside monophosphate kinase activity
Aspect: molecular function
Evidence codes: EXP inferred from experiment; IBA biological aspect of ancestor; IEA electronic annotation; ISS sequence or structural similarity

Genes annotated directly (2):
- A0A8W4FKI6: enables, IBA
- GUK1 (guanylate kinase 1): enables, EXP PMID:29515371; IEA; ISS; IBA
